mammary gland alveolar hyperplasia
Mus musculus, Mouse Genome Informatics, Mammalian Phenotype annotations of single-gene genotypes

increase in the number of normal cells in normal arrangement in the mammary gland alveoli, typically resulting in increased size

Identifier: MP:0001884
Synonyms: hyperplastic mammary gland alveoli; mammary alveolar hyperplasia
Parent terms: is a abnormal mammary gland alveolus morphology

Genes whose perturbation gives this phenotype (4):
- Zfp157 (zinc finger protein 157): Zfp157<Gt(XC356)Byg>/Zfp157<Gt(XC356)Byg> PMID:22588720
- Cdh3 (cadherin 3): Cdh3<tm1Hyn>/Cdh3<tm1Hyn> PMID:9362520
- Esr2 (estrogen receptor 2 (beta)): Esr2<tm1Unc>/Esr2<tm1Unc> PMID:12438700
- Akt1 (Akt serine/threonine kinase 1): Akt1<tm1.1Mjl>/Akt1<+> PMID:31194862
